Organism: Rattus norvegicus
Source: miEAA, miRWalk GO mature

microRNAs (1):
- rno-miR-290

microRNA set: GO0048029 monosaccharide binding
